microRNA set: G protein-coupled purinergic nucleotide receptor activity (GO:0045028)
Species: Rattus norvegicus
Database: miEAA, GO Annotations indirect mature

microRNAs (1):
- rno-miR-133a-3p
